Organism: Mus musculus
Source: Mouse Genome Informatics, Mammalian Phenotype annotations of single-gene genotypes

Genes whose perturbation gives this phenotype (11):
- Atp1a1 (ATPase, Na+/K+ transporting, alpha 1 polypeptide): Atp1a1<tm1Ling>/Atp1a1<+> PMID:17234593
- Atp1a3 (ATPase, Na+/K+ transporting, alpha 3 polypeptide): Atp1a3<tm1Ling>/Atp1a3<+> PMID:17234593
- Cckbr (cholecystokinin B receptor): Cckbr<tm1Tom>/Cckbr<tm1Tom> PMID:11403953
- Grk6 (G protein-coupled receptor kinase 6): Grk6<tm1.1Mca>/Grk6<tm1.1Mca> PMID:12718862; Grk6<tm1.1Mca>/Grk6<+> PMID:12718862
- Nos1 (nitric oxide synthase 1, neuronal): Nos1<tm1Plh>/Nos1<tm1Plh> PMID:12351742
- Nr4a2 (nuclear receptor subfamily 4, group A, member 2): Nr4a2<tm1Tpe>/Nr4a2<+> PMID:17457314
- Oprm1 (opioid receptor, mu 1): Oprm1<tm1Jep>/Oprm1<tm1Jep> PMID:15355329; Oprm1<tm1Jep>/Oprm1<+> PMID:15355329; Oprm1<tm1.1Jbwa>/Oprm1<tm1.1Jbwa>
- Prkar2b (protein kinase, cAMP dependent regulatory, type II beta): Prkar2b<tm1Gsm>/Prkar2b<tm1Gsm> PMID:9570795
- Slc18a2 (solute carrier family 18 (vesicular monoamine), member 2): Slc18a2<tm1Uhl>/Slc18a2<+> PMID:9275230; Slc18a2<tm1Mca>/Slc18a2<+> PMID:9427251
- Slc6a2 (solute carrier family 6 (neurotransmitter transporter, noradrenalin), member 2): Slc6a2<tm1Mca>/Slc6a2<tm1Mca> PMID:10769386
- Taar1 (trace amine-associated receptor 1): Taar1<tm1Tdw>/Taar1<tm1Tdw> PMID:17212650; Taar1<tm1(KOMP)Vlcg>/Taar1<tm1(KOMP)Vlcg> PMID:25740289; Taar1<m1J>/Taar1<m1J> PMID:25740289

Further genes annotated to more specific terms (34):
- Adgrl3 (adhesion G protein-coupled receptor L3)
- Prkcg (protein kinase C, gamma)
- Chrna4 (cholinergic receptor, nicotinic, alpha polypeptide 4)
- Clock (clock circadian regulator)
- Pomc (pro-opiomelanocortin-alpha)
- Gnaz (guanine nucleotide binding protein, alpha z subunit)
- Lmo4 (LIM domain only 4)
- Homer2 (homer scaffolding protein 2)
- Drd3 (dopamine receptor D3)
- Adh1 (alcohol dehydrogenase 1 (class I))
- tmgc20
- tmgc12
- Ppp1r14c (protein phosphatase 1, regulatory inhibitor subunit 14C)
- Htr6 (5-hydroxytryptamine (serotonin) receptor 6)
- Ppp1r9b (protein phosphatase 1, regulatory subunit 9B)
- Unc79 (unc-79 homolog)
- Fyn (Fyn proto-oncogene, Src family tyrosine kinase)
- hipr
- Per2 (period circadian clock 2)
- Aldh2 (aldehyde dehydrogenase 2, mitochondrial)
- Calca (calcitonin/calcitonin-related polypeptide, alpha)
- Cacna1b (calcium channel, voltage-dependent, N type, alpha 1B subunit)
- Drd4 (dopamine receptor D4)
- Il6 (interleukin 6)
- Dlg4 (discs large MAGUK scaffold protein 4)
- Slc17a8 (solute carrier family 17 (sodium-dependent inorganic phosphate cotransporter), member 8)
- Nacc1 (nucleus accumbens associated 1, BEN and BTB (POZ) domain containing)
- Ppp1r9a (protein phosphatase 1, regulatory subunit 9A)
- Slc6a1 (solute carrier family 6 (neurotransmitter transporter, GABA), member 1)
- Ppp1r1b (protein phosphatase 1, regulatory inhibitor subunit 1B)
- Alk (anaplastic lymphoma kinase)
- Gabrb1 (gamma-aminobutyric acid type A receptor subunit beta 1)
- Homer1 (homer scaffolding protein 1)
- Cyfip2 (cytoplasmic FMR1 interacting protein 2)

Phenotype: enhanced behavioral response to addictive substance
increased sensitivity to an addictive substance capable of inducing the appearance of behavioral response, such as induced hyperactivity or stereotypic behavior, or decreased dosage threshold for the appearance of the behavioral response
Identifier: MP:0009749
Synonyms: enhanced behavioural response to addictive substance
Parent terms: is a enhanced behavioral response to xenobiotic; is a abnormal behavioral response to addictive substance
Child terms with annotated genes: enhanced behavioral response to alcohol (17); enhanced behavioral response to nicotine (2); enhanced behavioral response to morphine (4); enhanced behavioral response to cocaine (19)
